# MRRF

Organism: Homo sapiens
Source: Enrichr library Enrichr Submissions TF-Gene Coocurrence
Set type: genes that most often occur with a transcription factor in gene lists submitted by users
Resource: http://amp.pharm.mssm.edu/Enrichr

Genes (299):
PXDN, AURKB, MRPL12, GPT2, GRPEL1, RPS2, HADH, ETFA, EZH2, DLD, PIGU, BDH1, NDRG1, MRPL15, CELSR1, DDAH1, COLEC11, RRS1, GTPBP4, MRPL24, VDAC3, LDHB, ACTN1, SET, NCOA3,
ELOVL6, UGP2, BZW2, PSAT1, TRAP1, MRTFA, SERPINB8, RBM3, FKBP4, NAT10, TRAF3, IMPDH2, HNRNPC, COX4I1, LRIG1, HOOK1, CHORDC1, GAPDH, SOAT2, EIF4A2, HMGA1, PPIA, SLC25A3, CCT5, RPLP0,
EGR1, ENO1, POPDC1, HNRNPA1, ACAA2, C1QBP, VDAC2, TFAM, STOM, GPI, HNRNPH1, HSP90AB1, ATP5PB, GFM1, ATP5F1B, WDR43, DDOST, EPRS1, MAT2A, SRSF1, FANCA, SLC25A13, PRDX3, SRCAP, MCCC2,
GDF15, AK2, CCT2, RPL9, NDUFS1, FASN, EEF1A1, PPIF, GSN, HHAT, CYB5A, MRPL22, DDR2, ATP5F1A, RPS5, RPS9, SGK1, PMPCB, POLR1G, HNRNPU, NDUFAF4, LMNB1, CD44, SDHB, MRPL21,
NDUFS8, GSTK1, HNRNPAB, AIFM1, ACAT1, HSPA9, PSMA7, CISD1, MGST3, RRM2, DDX39A, IMMT, RPL4, ATP5PO, ITM2C, SERBP1, PUS1, PKN1, TUBA4A, RPL12, CTPS1, MRPL37, GART, HSPE1, ACSL1,
TOP2A, ASNS, CCT7, PA2G4, FARSB, LYAR, ATP5MF, MRPS27, ACLY, HNRNPA2B1, MRPS7, DECR1, NAP1L1, GOT2, DAP3, ACOT13, MTHFD2, CCT4, TPM1, DPYSL2, NT5C3A, RPL10A, MRPS35, MCM6, RPS14,
ETFDH, TIMCC, COXFA4, PITRM1, YARS1, S100A10, FBL, HSPD1, TUBB, CTDSP2, TPI1, RANBP1, COQ3, BCS1L, HSPH1, NME1, NUCLEOLIN, MCM2, HSPA5, NOP2, HSPA8, SLC25A5, ATP1B1, CISD2, MTHFD1L,
IDH3A, UQCRC2, RARS1, CSTB, PTBP1, PRDX6, MRPL45, NOP58, TFRC, NOP16, RPL6, MRPL48, ATP5F1D, STMN1, VSIG2, STIP1, MRPS12, IDH1, PRNP, SLC7A5, ACADM, OAT, FABP5, SOD2, TUFM,
PCDHB16, APEX1, PDHX, CAPRIN1, RAN, SLC2A1, MRPL46, G3BP1, MYC, MRPL2, LDHA, DNAJA3, RTN4, MDH1, LAMP2, HSP90AA1, GLUL, AHCY, CPNE1, DLC1, ADK, ECH1, CYCS, PDPK1, TCP1,
MTHFD1, MRPS28, ATIC, MRPS22, NOLC1, FLNB, MACROH2A1, IARS1, MRTO4, CS, POLR1B, CHCHD3, MCM3, PAICS, OGDH, NDUFAB1, NPM1, DDX21, UQCC1, ANXA2, POLR2D, AK3, EIF2S2, PPA1, MCM7,
EIF5A, CANX, LRPPRC, ATP5F1C, MRPS18B, PRG2, RCC1, DNPEP, RUVBL1, NDUFA8, MRPL3, MDH2, TPM3, MLF2, PNP, SUCLG1, EEF1D, BHLHE40, GNL3, RPL7, IDH3B, RPL14, PHB1, RPL22L1, TOMM40,
PRKCSH, VDAC1, NDUFS2, COX5A, RPS3, RCC2, DBI, ACO2, MRPL41, PHB2, SHMT2, PNPT1, NDUFA10, TIMM44, SUCLG2, RPS24, GOT1, HOOK2, NOL6, SLC29A1, PKM, CHEK2, CCT3, SLC3A2
